microRNA set: cysteine-type endopeptidase activator activity involved in apoptotic process (GO:0008656)
Species: Rattus norvegicus
Database: miEAA, GO Annotations indirect mature

microRNAs (1):
rno-let-7d-5p
